Organism: Homo sapiens
Source: MSigDB 2026.2.Hs, GO biological process

Members (14):
- GTPBP3 (GTP binding protein 3, mitochondrial)
- METTL8 (methyltransferase 8, tRNA N3-cytidine)
- PUS1 (pseudouridine synthase 1)
- RPUSD4 (RNA pseudouridine synthase D4)
- CDK5RAP1 (CDK5RAP1 mitochondrial tRNA methylthiotransferase)
- MTO1 (mitochondrial tRNA translation optimization 1)
- HSD17B10 (hydroxysteroid 17-beta dehydrogenase 10)
- TRMU (tRNA mitochondrial 2-thiouridylase)
- YRDC (yrdC N6-threonylcarbamoyltransferase domain containing)
- TRUB2 (TruB pseudouridine synthase family member 2)
- TRMT10C (tRNA methyltransferase 10C, mitochondrial RNase P subunit)
- TRIT1 (tRNA isopentenyltransferase 1)
- TRMT5 (tRNA methyltransferase 5)
- OSGEPL1 (O-sialoglycoprotein endopeptidase like 1)

Set: GOBP_MITOCHONDRIAL_TRNA_MODIFICATION
mitochondrial tRNA modification
Exact source: GO:0070900
